Gene set: RFX7
Species: Homo sapiens
Database: Harmonizome dataset Pathway Commons Protein-Protein Interactions
Description: regulatory factor X, 7. RFX7 is a member of the regulatory factor X (RFX) family of transcription factors (see RFX1, MIM 600006) (Aftab et al., 2008 [PubMed 18673564]).[supplied by OMIM, Mar 2009] (NCBI Entrez Gene Database, 64864)
Link: http://www.ncbi.nlm.nih.gov/gene/64864
Set type: interacting protein
Association: protein-protein associations from low-throughput or high-throughput protein-protein interaction data
Measurement: association by data aggregation

Genes (356):
ABCA1 ABCA9 ABCB1 ABRA ACACA ACACB ACTC1 ADAMTS20 ADNP ADRA1B AGK AGPAT1 AHNAK AHNAK2 AIFM2 AJAP1 ALB ALPK3 ANLN AOAH AP4B1 APOA1 APOC1 ARFGAP1 ARG1
ARID4B ARID5B ARMC2 ATM ATP5F1C ATP5PO ATP6V1D BAHCC1 BICRA BPTF BRD10 BRWD1 BUB1 C4A CACNA1G CALCOCO2 CALD1 CAVIN3 CBFB CCM2L CDC26 CDC42EP1 CDH12 CDK5RAP2 CDV3
CENPV CEP170 CEP55 CFAP91 CFL1 CHAF1B CKAP4 CLEC11A CLSTN1 CLU CNOT11 CNOT4 CNTN5 CP CPSF2 CROCC CSF1 CSMD2 CTBP1 CTR9 CYBA CYP2U1 DACT1 DDX24 DDX47
DDX51 DENND3 DENND6B DHX58 DIP2B DIRAS2 DNAH8 DNAJB12 DPM1 DUSP15 DYNC1LI1 DYNLRB1 EHHADH ELFN1 ELN EP400 EPC1 ERBIN ERP44 ETV3 ETV6 EXOSC1 FAF2 FAM117B FANCM
FASN FASTKD1 FERMT3 FGA FGFR1 FLNA FN1 FOSL2 FOXC2 FRMD6 FRMPD4 FZD10 FZR1 GABRR1 GEMIN5 GFPT1 GPR158 GSK3B GTF3C4 H1-1 H2AC4 H2AZ1 H2BC14 H3-3A HADHB
HBA2 HCFC2 HIRA HK1 HNRNPC HOXA10 HOXB5 HSD17B4 HSPB1 ICAM4 IGF2BP2 IGHG1 IGKC IGLC1 IGLL1 IL16 IL1B IMMT INSM1 ITGAL JUN KALRN KANK2 KARS1 KCNG3
KIAA0319 KIF12 KIF20B KLF10 KLK3 KMT2A KRT1 KRT10 KRT14 KRT16 KRT5 KRT6A KRT7 KRT9 LBX2 LCN12 LGALS1 LGALS7B LIMS1 LOX LRP1B LTBP4 LUZP1 MAGEB10 MAGI1
MAP1A MAP3K1 MAP3K5 MAP3K7 MAP7D1 MAST4 MATN4 MAX MCF2L2 MCM4 MCTP2 MED12L MFHAS1 MIB1 MIDEAS MRGBP MRPL14 MRTFA MTRF1 MUC3A MUC5AC MYC MYO18A MYO1D NAIP
NAV3 NCOR1 NCOR2 NFIL3 NOMO2 NPC1L1 NPR1 NPTX2 NRDC NUP214 NUP98 OBSCN OPHN1 OR8D2 OTUD4 PADI2 PALD1 PAPPA PCBP2 PDHA2 PDLIM4 PDPK1 PDS5B PFDN2 PGD
PHF20 PHF6 PITX2 PKM PLA2G4A PLEKHH1 PLOD2 PML PNMA2 POLG POLR3A POP4 PPA2 PPIP5K2 PPP2R3B PREX2 PRG4 PRKAR1B PRR11 PRRC2A PSMA3 PSMC1 PSMD2 PTBP1 QPCTL
QTRT2 RAB11FIP5 RAD50 RAG1 RALGAPA1 RBFA RBFOX2 RBM10 RBM39 RIMS2 RPL26L1 RPP30 RPRD2 RPS16 RPS2 RPS21 RPS27L RRM1 RRP1B RTKN2 RUNX1 RUNX2 SAA4 SACS SAMD9L
SBNO2 SCAF1 SDF4 SDHA SEC11C SERPIND1 SERPINH1 SETDB2 SETX SGO2 SH3RF1 SHANK2 SHE SIPA1L3 SLC25A10 SLC48A1 SLC6A9 SMARCA5 SMC6 SMTN SMYD4 SNRPD2 SNRPF SNX19 SPATA31H1
SQOR ST6GALNAC6 SUCLG1 SUCLG2 SYNE1 TAF2 TBL2 TDG TENM2 TEX2 TGM4 TMEM131L TMPRSS11A TNFRSF18 TNPO1 TNR TNS2 TNS3 TPH1 TPP1 TRABD2A TRAK1 TRAP1 TRPM1 TRRAP
TTN TTR TUBA4A TUBB3 TUBB6 TUFM TXN UBA1 UBA52 UBTF UQCRFS1 USP10 USP36 USP48 WDFY3 WIPF1 XKRX XYLT1 YAF2 ZBTB18 ZBTB40 ZC3H18 ZC3H7B ZFHX3 ZNF106
ZNF354B ZNF541 ZNF586 ZNF703 ZNF740 ZZEF1
